# Peutz-Jeghers syndrome

Organism: Homo sapiens
Source: GenCC gene-disease validity submissions

Genes (1):
- STK11 (serine/threonine kinase 11): definitive (autosomal dominant, ClinGen) PMID:9425897 PMID:9428765; strong (autosomal dominant, Genomics England PanelApp); strong (autosomal dominant, Labcorp Genetics (formerly Invitae)) PMID:8988175 PMID:9288765; supportive (autosomal dominant, Orphanet) PMID:9837816 PMID:20301443; 1 more

Identifier: MONDO:0008280
